Organism: Homo sapiens
Source: Alliance of Genome Resources disease annotations
Evidence codes: IEA electronic annotation

Associated genes (1):
- BMPR1A (bone morphogenetic protein receptor type 1A): implicated via orthology, IEA based on Bmpr1a (Mmu)

Disease: chromosome 10q23 deletion syndrome
A chromosomal deletion syndrome that is characterized by dysmorphic facies, developmental delay and multiple congenital abnormalities and huvenile polyposis, has material basis in recurrent deletions of chromosome 10q22.3-q23.2.
Identifier: DOID:0060389
Parent terms: is a chromosomal deletion syndrome; is a Adenomatous Polyps
